Organism: Mus musculus
Source: miEAA, miRTarBase mature

microRNAs (12):
- mmu-miR-153-3p
- mmu-miR-329-3p
- mmu-miR-3572-3p
- mmu-miR-362-3p
- mmu-miR-448-3p
- mmu-miR-466f-3p
- mmu-miR-466i-3p
- mmu-miR-466m-3p
- mmu-miR-466o-3p
- mmu-miR-466q
- mmu-miR-669i
- mmu-miR-669j

microRNA set: Tll1
